Organism: Xenopus tropicalis
Source: Gene Ontology annotations
Aspect: molecular function
Evidence codes: IBA biological aspect of ancestor; IEA electronic annotation

Genes annotated directly (1):
- pts: enables, IEA; IBA

GO term: 6-pyruvoyltetrahydropterin synthase activity
Catalysis of the reaction: 7,8-dihydroneopterin 3'-triphosphate = 6-pyruvoyl-5,6,7,8-tetrahydropterin + H+ + triphosphate.
Identifier: GO:0003874
Parent terms: is a carbon-oxygen lyase activity, acting on phosphates
